GO term: dihydronicotinamide riboside quinone reductase activity
Species: Bos taurus
Database: Gene Ontology annotations
Description: Catalysis of the reaction: 1-(beta-D-ribofuranosyl)-1,4-dihydronicotinamide + a quinone = 1-(beta-D-ribofuranosyl)nicotinamide + a hydroquinone.
Identifier: GO:0001512
Synonyms: ribosyldihydronicotinamide dehydrogenase (quinone) activity
Parent terms: is a oxidoreductase activity, acting on diphenols and related substances as donors
Aspect: molecular function
Evidence codes: IEA electronic annotation

Genes annotated directly (1):
- NQO2 (N-ribosyldihydronicotinamide:quinone dehydrogenase 2): enables, IEA
